Organism: Homo sapiens
Source: ChEA3 tissue library, adipose
Content: genes co-expressed with the factor in samples of this tissue

Co-expressed genes (300):
XRN1, PIKFYVE, MKLN1, ATG2B, ICE1, LATS1, AKAP11, ZNF292, SLK, BRAF, BRWD3, UBR5, RIF1, SPAG9, CLASP2, FRYL, DICER1, ZNF621, NRIP1, MAP3K2, ZNF507, ELK4, MED13L, TEAD1, PIK3C2A,
RELCH, SENP6, ZNF841, MON2, KANSL1L, BRWD1, ZNF451, SAMD8, LYST, GOLGB1, GOLGA4, SETX, ESYT2, CCDC186, BLTP1, AVL9, UBR3, ZNF736, TPR, NSD3, BTAF1, BDP1, HIPK3, TASOR, PCM1,
PPIP5K2, NR2C2, BCLAF1, THUMPD1, TRIP12, SCAF11, USF3, USP45, TRAF6, MLH3, VCPIP1, PDS5A, DZIP3, ZC3H12C, ZNF354C, CEP162, VPS13A, TOGARAM1, ZFC3H1, TTC21B, TRDMT1, SETD7, NPAT, JMJD1C, ZNF136,
SMC5, RAB3GAP2, CHD9, ZBTB44, PKN2, ZNF441, SEC24B, CRYBG3, CEP350, PHC3, APPL1, INO80D, ZDHHC21, XPO4, MYSM1, CREBRF, PHF3, NCOA2, CEP290, ALPK1, RBMS3, DDHD1, KDM4C, ELF2, ARHGAP21,
KIDINS220, ASXL2, ZNF708, ZC3H11A, VPS13C, FGD4, CAPS2, UBN2, RANBP2, SOCS4, ZNF148, MAML2, AGO3, KDM7A, JAK2, AQR, TACC1, ZNF800, PELI2, PIAS1, WDFY2, CLOCK, MIS18BP1, FIGN, NCOA7,
ANGEL2, DIAPH2, ZDBF2, CH17-472G23.4, DMXL1, ZBTB34, RB1CC1, VIRMA, ROCK2, CAMSAP2, DIS3, STAG1, LRP6, ZNF107, QSER1, DGKH, MTR, HYCC2, SLC30A4, PLEKHA5, ZNF264, CTD-2245F17.3, KDM5A, SPG11, PCF11,
CEP135, YTHDC2, RORA, ITCH, ZNF141, ASH1L, USP34, NBPF19, ITSN2, B4GALNT2, STRN, NIPBL, CILK1, ZNF587, SMAD4, EXOC6B, FBXW7, N4BP2L2, KRIT1, ATF7IP, ATAD2B, MCM9, ZNF776, SLC26A2, TTC3,
LIFR, PTAR1, CENPC, DDX6, PRDM5, FHIP2A, ZNF655, MDM4, MED13, AFF4, SYNJ1, DHX36, SRFBP1, VPS13D, LTN1, GXYLT1, POU2F1, SNTB2, ZNF280D, TOPBP1, CCNT1, MYCBP2, EXOC8, NF1, ZNF780A,
MAN1A2, ZNF24, SHPRH, AASS, BTBD8, SOX5, CNTRL, SASH1, FBXO38, G2E3, POLK, RABGAP1L, SMG1, TRIM33, CEP126, ANKIB1, USP31, AFF1, DDI2, SECISBP2, TENM1, GIGYF2, SGK3, TYW5, RAPGEF6,
LIN54, CFLAR, USP13, BOD1L1, FNDC3B, AGTPBP1, AKAP9, TUT4, ZNF33A, ARFGEF1, FNIP1, ZBTB41, UTRN, RP11-313J2.1, RNF217, PUS7L, QTRT2, FOXN2, RMND5A, ZKSCAN8, TRIP11, CFAP69, LPP, SH3D19, CYP2R1,
PLEKHM3, THAP6, PPP6R3, PIBF1, USP9X, PHF20L1, TRMT10B, USP47, OTUD4, NIN, TMED8, ZBTB11, DOP1A, DENND4C, SCAI, UBR2, ZNF236, ZMYM6, SPICE1, HERC1, CCDC66, PCNX1, TMEM106B, SBNO1, FMO5,
SESTD1, SMAD5, USP15, CHD6, ECPAS, N4BP2, EPS8, BMPR2, HELZ, ALG10B, ZNF41, KIF13A, APPBP2, ARHGAP29, BMP2K, SP1, NCOA1, EEA1, ZNF84, ZBTB10, MTX3, DNAJB14, TRPM7, ZBTB37, TTC17

Transcription factor: AHCTF1 (AT-hook containing transcription factor 1)
